Set: Halogenated Diphenyl Ethers
Species: Homo sapiens
Database: Harmonizome dataset CTD Gene-Chemical Interactions
Link: http://ctdbase.org/detail.go?type=chem&acc=D055768
Set type: chemical
Association: gene-chemical associations by manual literature curation
Measurement: association by literature curation

Genes (11):
AHR, AR, CYP19A1, CYP1A1, ESR1, ESR2, GCLM, IYD, PGR, SULT1A1, TTR
